# RABGAP1L

Organism: Homo sapiens
Source: miEAA, miRTarBase mature

microRNAs (86):
- hsa-miR-1-3p
- hsa-miR-106a-5p
- hsa-miR-106b-5p
- hsa-miR-1224-3p
- hsa-miR-1297
- hsa-miR-1343-3p
- hsa-miR-150-5p
- hsa-miR-17-5p
- hsa-miR-186-3p
- hsa-miR-1976
- hsa-miR-20a-5p
- hsa-miR-20b-5p
- hsa-miR-23a-5p
- hsa-miR-23b-5p
- hsa-miR-26a-5p
- hsa-miR-26b-5p
- hsa-miR-302a-3p
- hsa-miR-302b-3p
- hsa-miR-302c-3p
- hsa-miR-302d-3p
- hsa-miR-302e
- hsa-miR-3156-5p
- hsa-miR-3187-3p
- hsa-miR-34c-3p
- hsa-miR-3663-5p
- hsa-miR-371a-5p
- hsa-miR-371b-5p
- hsa-miR-372-3p
- hsa-miR-372-5p
- hsa-miR-373-3p
- hsa-miR-373-5p
- hsa-miR-378a-5p
- hsa-miR-4279
- hsa-miR-4435
- hsa-miR-4465
- hsa-miR-4504
- hsa-miR-4701-5p
- hsa-miR-4714-3p
- hsa-miR-4722-3p
- hsa-miR-4731-5p
- hsa-miR-4740-3p
- hsa-miR-4755-3p
- hsa-miR-4778-3p
- hsa-miR-4781-3p
- hsa-miR-5089-5p
- hsa-miR-512-3p
- hsa-miR-519d-3p
- hsa-miR-520a-3p
- hsa-miR-520b-3p
- hsa-miR-520c-3p
- hsa-miR-520d-3p
- hsa-miR-520e-3p
- hsa-miR-520g-3p
- hsa-miR-520h
- hsa-miR-526b-3p
- hsa-miR-548s
- hsa-miR-5589-5p
- hsa-miR-576-3p
- hsa-miR-588
- hsa-miR-6131
- hsa-miR-616-5p
- hsa-miR-619-5p
- hsa-miR-6504-3p
- hsa-miR-6506-5p
- hsa-miR-6513-3p
- hsa-miR-660-3p
- hsa-miR-6727-3p
- hsa-miR-6742-3p
- hsa-miR-6747-3p
- hsa-miR-6759-3p
- hsa-miR-676-5p
- hsa-miR-6778-3p
- hsa-miR-6783-3p
- hsa-miR-6791-3p
- hsa-miR-6800-5p
- hsa-miR-6802-5p
- hsa-miR-6807-5p
- hsa-miR-6829-3p
- hsa-miR-6836-3p
- hsa-miR-6843-3p
- hsa-miR-6848-3p
- hsa-miR-6852-5p
- hsa-miR-7161-3p
- hsa-miR-8062
- hsa-miR-93-5p
- hsa-miR-939-3p
